Organism: Schizosaccharomyces pombe
Source: PomBase single-locus phenotype annotations

Genes whose perturbation gives this phenotype (2):
- rad9 (checkpoint clamp complex protein Rad9): rad9-S319A,S320A,T321A (amino_acid_mutation, Not assayed or wild type, Western blot assay) PMID:21095590
- mst1 (histone acetyltransferase, KAT5 family Mst1): mst1-L344S (amino_acid_mutation, Not assayed or wild type, Western blot assay) PMID:33723569

Phenotype: normal protein phosphorylation during cellular response to camptothecin
A cellular process phenotype observed in the vegetative growth phase of the life cycle in which the phosphorylation of one or more specific proteins is normal (i.e. indistinguishable from wild type) during a cellular response to camptothecin.
Identifier: FYPO:0004465
Synonyms: normal protein phosphorylation during cellular response to camptothecin during vegetative growth; normal protein phosphorylation during cellular response to CPT
Parent terms: is a normal protein phosphorylation during vegetative growth
